# translation elongation factor activity (GO:0003746)

Organism: Caenorhabditis elegans
Source: WormEnrichr library GO Molecular Function AutoRIF Predicted zscore
Set type: genes predicted for the term from their co-expression with genes already linked to it

Genes (200):
aap-1, abu-3, alkb-8, ama-1, ani-2, apc-1, apc-17, athp-2, atm-1, B0041.8, bath-34, bltp-2, btf-1, C05D11.1, C08F11.7, C09D4.4, C16C10.13, capg-2, catp-8, cdk-11.1, cec-3, cec-6, ceh-92, cel-1, cfp-1,
cids-2, citk-2, cku-70, cls-2, cogc-8, cpsf-1, ctf-18, cua-1, cyk-3, D2005.4, dcap-2, dcr-1, ddb-1, ddx-17, ddx-19, ddx-27, dpf-3, drp-1, eef-1G, eif-2Bepsilon, ekl-6, elpc-2, eri-1, F09E5.10, F25B4.3,
F25G6.9, F25H2.12, F30F8.1, F42A6.6, F44E5.3, F49E11.2, F54B3.1, F54D5.2, F54D5.9, fan-1, fbxa-94, fbxl-2, fcd-2, fem-1, fubl-1, fubl-4, gcn-2, gldr-2, hda-6, hecd-1, helq-1, hira-1, hsp-110, imb-3, ints-11,
ints-2, ints-4, ints-7, ints-8, isw-1, jmjd-4, K09H11.9, K10C3.5, kin-18, klp-19, knl-2, lact-4, let-363, let-765, lex-1, lin-13, lin-49, M03D4.5, mbtr-1, mcm-4, mcm-6, mes-6, met-2, mml-1, mtk-1,
mtr-4, mus-101, mut-15, nath-10, nhr-249, nop-1, npp-10, npp-12, npp-15, npp-16, npp-21, npp-3, npp-6, npp-8, nra-1, nrde-1, nurf-1, pafo-1, panl-2, pcaf-1, pde-12, pek-1, picd-1, pid-2, pir-2,
pole-1, polq-1, prp-8, R02F2.7, R05D3.12, R11D1.1, rad-54.L2, rbm-39, rde-10, rec-1, rgr-1, rme-6, rpb-2, rpc-1, rrf-3, rsa-2, ruvb-1, sac-2, sas-5, scp-1, sftb-1, sin-3, smc-3, smgl-2, smk-1,
snpc-1.1, snpc-1.4, snpc-4, soap-1, spd-2, spt-16, spt-5, srbc-58, srz-4, str-83, sur-2, T05C3.2, T05F1.2, T07F8.1, T14B4.1, T16G12.6, T21H3.5, tag-151, teg-4, tftc-3, toe-1, tra-2, trm-1, trpp-11, trr-1,
tsr-1, ttc-17, ttll-12, ubc-6, ubr-1, ubr-5, uncp-18, viln-1, vps-18, vps-51, W03F9.1, wapl-1, Y105C5A.21, Y37H9A.4, Y39B6A.43, Y45F10D.7, Y46E12BL.2, Y47G7B.2, Y47H9C.9, Y55F3AM.9, Y79H2A.3, ythc-2, ZK1248.17, ztf-18, ztf-8
